Mitochondrial Beta-Oxidation of Medium Chain Saturated Fatty Acids
Rattus norvegicus, PathWhiz, Enrichment Map gene sets

Identifier: PW000172
Note: members projected from human orthologs

Genes (7):
- Hadha (hydroxyacyl-CoA dehydrogenase trifunctional multienzyme complex subunit alpha)
- Echs1 (enoyl-CoA hydratase, short chain 1)
- Hadhb (hydroxyacyl-CoA dehydrogenase trifunctional multienzyme complex subunit beta)
- Slc25a20 (solute carrier family 25 member 20)
- Hadh (hydroxyacyl-CoA dehydrogenase)
- Acadm (acyl-CoA dehydrogenase medium chain)
- Acaa2 (acetyl-CoA acyltransferase 2)
